hsa-miR-18b-3p
Homo sapiens, DIANA-TarBase v9

Targets supported by HITS-CLIP (28):
- BCL2L2 (BCL2 like 2)
- NELL2 (neural EGFL like 2)
- MAP2 (microtubule associated protein 2)
- RAD21 (RAD21 cohesin complex component)
- TYMS (thymidylate synthetase)
- SUDS3 (SIN3A corepressor complex component SDS3)
- BMPR2 (bone morphogenetic protein receptor type 2)
- H4C12 (H4 clustered histone 12)
- L2HGDH (L-2-hydroxyglutarate dehydrogenase)
- KCNV1 (potassium voltage-gated channel modifier subfamily V member 1)
- NUP98 (nucleoporin 98 and 96 precursor)
- GOPC (golgi associated PDZ and coiled-coil motif containing)
- TRIP12 (thyroid hormone receptor interactor 12)
- ANKRD28 (ankyrin repeat domain 28)
- OGFOD3 (2-oxoglutarate and iron dependent oxygenase domain containing 3)
- CELF4 (CUGBP Elav-like family member 4)
- GBF1 (golgi brefeldin A resistant guanine nucleotide exchange factor 1)
- ARHGAP35 (Rho GTPase activating protein 35)
- RABGAP1 (RAB GTPase activating protein 1)
- USP34 (ubiquitin specific peptidase 34)
- MTDH (metadherin)
- STXBP5 (syntaxin binding protein 5)
- CLOCK (clock circadian regulator)
- SMPD3 (sphingomyelin phosphodiesterase 3)
- CNOT2 (CCR4-NOT transcription complex subunit 2)
- NCOR1 (nuclear receptor corepressor 1)
- IMMT (inner membrane mitochondrial protein)
- VCAN (versican)
